Organism: Saccharomyces cerevisiae S288C
Source: Gene Ontology annotations
Aspect: molecular function
Evidence codes: RCA reviewed computational analysis

Genes annotated directly (2):
- ARG2 (acetyl-CoA:L-glutamate N-acetyltransferase): enables, RCA (part of L-arginine biosynthetic process; occurs in cytosol; has input L-glutamate(1-); has input acetyl-CoA(4-); has output hydron)
- ARG7 (glutamate N-acetyltransferase): enables, RCA (part of L-arginine biosynthetic process; occurs in cytosol; has input L-glutamate(1-); has input acetyl-CoA(4-); has output hydron)

GO term: L-methionine N-acyltransferase activity
Catalysis of the reaction: L-methionine + acetyl-CoA = N-acetyl-L-methionine + coenzyme A + H+.
Identifier: GO:0103045
Parent terms: is a L-amino-acid N-acetyltransferase activity
